Set: clusterin
Organism: Homo sapiens
Source: Harmonizome dataset GeneRIF Biological Term Annotations
Set type: biological term
Association: gene-biological term associations from literature-supported statements describing functions of genes
Measurement: association by literature curation

Genes (46):
- AKT1 (AKT serine/threonine kinase 1)
- APP (amyloid beta precursor protein)
- ATP7A (ATPase copper transporting alpha)
- ATP7B (ATPase copper transporting beta)
- BAX (BCL2 associated X, apoptosis regulator)
- BCL2 (BCL2 apoptosis regulator)
- BCL2L1 (BCL2 like 1)
- CBY1 (chibby 1, beta catenin antagonist)
- CD209 (CD209 molecule)
- CDKN1A (cyclin dependent kinase inhibitor 1A)
- CLU (clusterin)
- COMMD1 (copper metabolism domain containing 1)
- CTSK (cathepsin K)
- EGFR (epidermal growth factor receptor)
- EGR1 (early growth response 1)
- FOXL2 (forkhead box L2)
- GFER (growth factor, augmenter of liver regeneration)
- GPR39 (G protein-coupled receptor 39)
- HINT1 (histidine triad nucleotide binding protein 1)
- IGF1R (insulin like growth factor 1 receptor)
- IL24 (interleukin 24)
- KITLG (KIT ligand)
- LEPQTL1 (Leptin, serum levels of)
- LTF (lactotransferrin)
- LYZ (lysozyme)
- MAPK1 (mitogen-activated protein kinase 1)
- MAPK3 (mitogen-activated protein kinase 3)
- MMP25 (matrix metallopeptidase 25)
- MMP9 (matrix metallopeptidase 9)
- MYCN (MYCN proto-oncogene, bHLH transcription factor)
- NBPF1 (NBPF member 1)
- P2RY12 (purinergic receptor P2Y12)
- PDPN (podoplanin)
- PICALM (phosphatidylinositol binding clathrin assembly protein)
- PIK3CG (phosphatidylinositol-4,5-bisphosphate 3-kinase catalytic subunit gamma)
- PRKCA (protein kinase C alpha)
- PRKCB (protein kinase C beta)
- PRNP (prion protein (Kanno blood group))
- PTTG1 (PTTG1 regulator of sister chromatid separation, securin)
- SEMG1 (semenogelin 1)
- SRC (SRC proto-oncogene, non-receptor tyrosine kinase)
- THBS1 (thrombospondin 1)
- TTR (transthyretin)
- VHL (von Hippel-Lindau tumor suppressor)
- XPO1 (exportin 1)
- YBX1 (Y-box binding protein 1)
